Organism: Homo sapiens
Source: Enrichr library Azimuth 2023
Set type: marker genes of a cell type
Resource: https://azimuth.hubmapconsortium.org/

Genes (9):
SAA1, BPIFB1, MUC5B, MSMB, WFDC2, SLPI, RARRES1, SCGB1A1, LCN2

Gene list: Lung v1-L1-Mucous
